Organism: Schizosaccharomyces pombe
Source: Gene Ontology annotations
Aspect: biological process
Evidence codes: IDA direct assay; IMP mutant phenotype

Genes annotated directly (2):
- aps1 (diadenosine 5',5'''-p1,p6-hexaphosphate hydrolase Aps1): involved in, IMP PMID:12387729
- asp1 (inositol hexakisphosphate kinase/inositol pyrophosphate synthase): involved in, IDA PMID:25254656

GO term: inositol phosphate catabolic process
The chemical reactions and pathways resulting in the breakdown of an inositol phosphate, 1,2,3,4,5,6-cyclohexanehexol, with one or more phosphate groups attached.
Identifier: GO:0071545
Synonyms: inositol phosphate breakdown; inositol phosphate catabolism; inositol phosphate degradation
Parent terms: is a inositol phosphate metabolic process; is a polyol catabolic process; is a organophosphate catabolic process
Child terms with annotated genes: diphosphoinositol polyphosphate catabolic process (1)
